autosomal recessive spinocerebellar ataxia 16
Xenopus tropicalis, Alliance of Genome Resources disease annotations

An autosomal recessive cerebellar ataxia that is characterized by truncal and limb ataxia resulting in gait instability and that has material basis in homozygous or compound heterozygous mutation in the STUB1 gene on chromosome 16p13.

Identifier: DOID:0080029
Synonyms: SCAR16
Parent terms: is a autosomal recessive cerebellar ataxia
Evidence codes: IEA electronic annotation

Associated genes (1):
- stub1 (STIP1 homology and U-box containing protein 1, E3 ubiquitin protein ligase): implicated via orthology, IEA based on STUB1 (Hsa), Stub1 (Mmu)
